microRNA: hsa-miR-4733-5p
Species: Homo sapiens
Database: DIANA-TarBase v9

Targets supported by HITS-CLIP (54):
ENSG00000260836, INTS7, EEF1B2, NCOA6, H4C2, ZFC3H1, CKMT1B, ATP2B4, CDK12, ELOVL5, YES1, ARFGAP3, NCBP3, ACTR3, TMTC4, SMG7, KDM5A, EIF2AK4, GOLGA6L4, MTHFD2, INTS6L, RPS17, KIF5B, GRM3, SCAF8,
P4HB, TRMT2B, EML6, SORL1, SMIM14, LRP12, RBM12B, FYN, SPG11, FLRT2, CXCL12, CCNL1, MYLIP, SIPA1L1, TTLL4, PAK2, ALKBH5, RMND5A, SMARCA5, ITPRID2, RNF19A, PHYHIPL, CKMT1A, TUT4, FAM131B,
MTMR9, NLK, KCNK17, MAP1B
